L-cysteine biosynthetic process
Candida tropicalis MYA-3404, Gene Ontology annotations

The chemical reactions and pathways resulting in the formation of L-cysteine, 2-amino-3-mercaptopropanoic acid.

Identifier: GO:0019344
Synonyms: cysteine anabolism; cysteine biosynthesis; cysteine formation; cysteine synthesis
Parent terms: is a sulfur amino acid biosynthetic process; is a serine family amino acid biosynthetic process; is a proteinogenic amino acid biosynthetic process
Aspect: biological process
Evidence codes: IEA electronic annotation

Genes annotated directly: acts upstream of or within, IEA (4):
CTRG_02772, MET16, CYS4, CTRG_04980
